Niemann-Pick disease
Mus musculus, Rat Genome Database disease ontology annotations

A sphingoliidosis characterized by the accumulation of the lipid sphingomyelin in lysosomes in cells.

Identifier: DOID:14504
Synonyms: lipoid histiocytosis; Niemann Pick diseases; sphingomyelinase deficiencies; sphingomyelinase deficiency; sphingomyelinase deficiency disease; sphingomyelin lipidosis
Parent terms: is a sphingolipidosis; is a non-Langerhans-cell histiocytosis
Child terms with annotated genes: Niemann-Pick disease type A (3); Niemann-Pick disease type B (1); Niemann-Pick disease type C1 (9); Niemann-Pick disease type C2 (2)
Evidence codes: IAGP association of genotype and phenotype; IEP expression pattern; ISO sequence orthology

Genes annotated directly (4):
- Npc1 (NPC intracellular cholesterol transporter 1): IAGP from MouseDO; ISO PMID:11567215; ISO from ClinVar PMID:25741868
- Abl1 (Abl proto-oncogene 1, non-receptor tyrosine kinase): IEP PMID:20883783
- Npc2 (NPC intracellular cholesterol transporter 2): IAGP from MouseDO; ISO PMID:11567215; ISO from ClinVar PMID:25741868
- Smpd1 (sphingomyelin phosphodiesterase 1, acid lysosomal): IAGP from MouseDO; ISO from ClinVar PMID:12369017; ISO from CTD PMID:12631268 | susceptibility, ISO PMID:12556236

Further genes annotated to more specific terms (6):
- Itpr1 (inositol 1,4,5-trisphosphate receptor 1)
- Lipa (lipase A, lysosomal acid type)
- Jak2 (Janus kinase 2)
- Col5a2 (collagen, type V, alpha 2)
- Stat3 (signal transducer and activator of transcription 3)
- Abcb7 (ATP-binding cassette, sub-family B member 7)
